Compound: Quercetin 3,7-dimethyl ether
Species: Homo sapiens
Database: Probes & Drugs

Targets (4):
- MAPK10 (mitogen-activated protein kinase 10): biochemical pActivity 5.11
- MAPK14 (mitogen-activated protein kinase 14): biochemical pActivity 4.91
- NOX4 (NADPH oxidase 4): cellular pActivity 5.99
- PLG (plasminogen): biochemical pActivity 5.82
